Organism: Rattus norvegicus
Source: Rat Genome Database disease ontology annotations
Evidence codes: ISO sequence orthology

Genes annotated directly (1):
- Ints1 (integrator complex subunit 1): ISO from OMIM; ISO from ClinVar PMID:16199547

Disease: neurodevelopmental disorder with cataracts, poor growth, and dysmorphic facies
A syndrome that is characterized by impaired intellectual development with absent language and short stature and that has material basis in homozygous mutation in the INTS1 gene on chromosome 7p22.
Identifier: DOID:0070346
Synonyms: INTS1-RELATED CONDITION; NDCAGF
Parent terms: is a syndrome; is a cataract; is a Facies; is a Neurodevelopmental Disorders; is a Growth Disorders
